Organism: Mus musculus
Source: miEAA, miRBase Seed family mature

microRNAs (1):
mmu-miR-7022-5p

microRNA set: CUGGCAA
